Organism: Gallus gallus
Source: miEAA, miRBase Cluster precursor

microRNAs (3):
gga-mir-1773, gga-mir-133a-2, gga-mir-1a-1

microRNA set: chr20 8315740 8327058
